GO term: establishment of Golgi localization
Species: Canis lupus familiaris
Database: Gene Ontology annotations
Description: The directed movement of the Golgi to a specific location.
Identifier: GO:0051683
Synonyms: establishment of Golgi apparatus localization; establishment of Golgi body localization; establishment of Golgi localisation
Parent terms: is a Golgi localization; is a establishment of localization in cell; is a establishment of organelle localization
Aspect: biological process
Evidence codes: IBA biological aspect of ancestor; IEA electronic annotation

Genes annotated directly (1):
- ARHGAP21 (Rho GTPase activating protein 21): involved in, IBA; IEA

Genes annotated directly: involved in, IEA (4):
- NHERF1 (NHERF family PDZ scaffold protein 1)
- PDCD10 (programmed cell death 10)
- RIPOR1 (RHO family interacting cell polarization regulator 1)
- STK25 (serine/threonine kinase 25)
